exact
Homo sapiens, Harmonizome dataset GeneRIF Biological Term Annotations

Set type: biological term
Association: gene-biological term associations from literature-supported statements describing functions of genes
Measurement: association by literature curation

Genes (41):
APOE, FLII, IL23A, FCGR3A, LMO2, COTL1, FTO, EN2, GNB3, HPBP, BACE1, HFE, PRPS1, APP, OPA1, LRIT3, AURKA, TNFRSF1B, COMT, LSAMP, BGLAP, TNC, CAV1, VCAN, SLC6A3,
TNFRSF13B, ENAH, PTN, FCGR2B, GADD45B, VTCN1, IL17A, HNRNPD, IGF1R, RASSF5, MED14, VEGFA, SLC6A4, RYR2, DPP3, LRRK2
